Rare Diseases AutoRIF Gene Lists
Organism: Homo sapiens
Source: Enrichr
Each entry lists genes associated with a disease.

## Renpenning syndrome 1
Genes: FMR1, IRF3, STAR, MAP1B, PQBP1, CGAS, INHA

## Retinal cone dystrophy 2
Genes: GUCY2D, KCNV2, ABCA4, CNGB3, ERG, PDE6C, GNAT2, RPGR

## Retinal cone dystrophy 3B
Genes: KCNV2, RGS9BP, ERG, NR2E3, RGS9

## Retinitis pigmentosa deafness mental retardation and hypogonadism
Genes: PKHD1, CDH23, PCDH15, MYO7A, USH2A, PKD2, USH1C

## Rokitansky-Aschoff sinuses of the gallbladder
Genes: MAL, CEACAM5, MARS1, ADM, KY, MIB1, TP53

## STAR syndrome
Genes: CCNQ, RHOA, ARL13B, STAR, CDK10, PKN2, ETS2

## Saccharopinuria
Genes: AASS, FH, ALDH7A1, PTPRZ1, BOK, OTC, NADK2

## Salcedo syndrome
Genes: CD2AP, NPS, WT1, NPHS1, LMX1B, MYC

## Sammartino Decreccio syndrome
Genes: MLH1, RFC1, MTHFR, BRAF, MSH2, SLC19A2

## Sarcosinemia
Genes: CA2, DMGDH, SARDH, REN, GAPDH

## Satoyoshi syndrome
Genes: NMS, TRIO, C9, CLC, C3

## Schizotaxia
Genes: PKM, PRKN, CCS, NMI, KIN

## Schlegelberger Grote syndrome
Genes: CD4, CD7, ERBB2, TOP2A, MPO, RARA

## Sepiapterin reductase deficiency
Genes: QDPR, MCEE, PRKN, SPR, GCH1, HP, ABCD1, TYR

## Serpentine fibula polycystic kidney syndrome
Genes: NOTCH3, NOTCH2, FLNA, FLNB, FLNC, PKD2

## Short rib-polydactyly syndrome type 2
Genes: EVC, DYNC2H1, PKHD1, NEK1, IFT80, KY, EVC2

## Short rib-polydactyly syndrome type 4
Genes: EVC, DYNC2H1, APC, NEK1, IFT80

## Short stature contractures hypotonia
Genes: XYLT1, B3GAT3, UBE3B, HRAS, B3GALT6, B4GALT7

## Short stature microcephaly seizures deafness
Genes: RB1, NUFIP1, EDNRB, MED4, PCDH8

## Silvery hair syndrome
Genes: MLPH, GAN, SCD, MYO5A, RAB27A, RAB27B, LYST, C2

## Single upper central incisor
Genes: CEBPA, TGIF1, SHH, OLAH, SIX3, HP, REN

## Sjogren's syndrome juvenile secondary to autoimmune disease
Genes: SSB, TNF, HLA-B, C2, ACR, C3

## Snowflake vitreoretinal degeneration
Genes: COL2A1, COL4A3, KCNJ13, RPE, COL11A1, NR2E3

## Spastic paraparesis deafness
Genes: KIF5A, OPA1, PIP, CHP1, TYR, CPM, AAAS

## Spina bifida hypospadias
Genes: POLE, CUL7, PIP, CCDC8, DOLK, PAM, OBSL1

## Spinal intradural arachnoid cysts
Genes: NSF, C5, C6, C7, CHAD, SACS

## Spondyloepimetaphyseal dysplasia X-linked
Genes: ARC, HSPA9, DYM, AIFM1, BGN, IARS2, LONP1

## Spondylometaphyseal dysplasia Kozlowski type
Genes: COL2A1, BIK, AUH, TRPV4, PTH1R, FMOD

## Stomatocytosis I
Genes: PIEZO1, STOM, SLC4A1, PIEZO2, ATP11C, CD47, ANK1, RHAG

## Striatonigral degeneration infantile
Genes: NDUFAF6, ADARB1, ADAR, BSN, NDUFV1

## Symmetrical thalamic calcifications
Genes: PDGFRB, CTC1, PTH, SLC20A2, PDGFB

## Syringobulbia
Genes: ARC, C5, C6, C7, MAL, C2

## Systemic necrotizing angitis
Genes: IFIH1, MAL, HP, MPO, TNF, C3, ADA2

## TARP syndrome
Genes: RBM5, MPG, TRIO, RBM10, NUMB

## Telencephalic leukoencephalopathy
Genes: UNK, TG, CASP9, CA1, CASP3

## Tetralogy of fallot and glaucoma
Genes: ENPEP, EGF, FOXC1, ELOVL6, PITX2

## Thakker Donnai syndrome
Genes: PFAS, RPL11, RPS19, GMPPA, FAS, GMPPB, RPS7

## Thiopurine S methyltranferase deficiency
Genes: TG, TPMT, UGT1A1, RAC1, TNF, HLA-B, NUDT15

## Thrombocytopathy asplenia miosis
Genes: COIL, POLE, STIM1, NUCLEOLIN, ORAI1, MTM1

## Total Hypotrichosis Mari type
Genes: LPAR6, LIPH, KRT25, DSG4, PLA1A

